tunica media
Homo sapiens, Harmonizome dataset GAD Gene-Disease Associations

disease cluster belonging to disease group cardiovascular (Genetic Association Database)

Set type: disease
Association: gene-disease associations curated from genetic association studies
Measurement: genetic association by data aggregation from genome-wide association and other genetic association studies

Genes (101):
- ABCA4 (ATP binding cassette subfamily A member 4)
- ABI3BP (ABI family member 3 binding protein)
- ADAM19 (ADAM metallopeptidase domain 19)
- ADAM9 (ADAM metallopeptidase domain 9)
- ALPL (alkaline phosphatase, biomineralization associated)
- ANXA5 (annexin A5)
- APBB2 (amyloid beta precursor protein binding family B member 2)
- ATP10A (ATPase phospholipid transporting 10A (putative))
- BANF2 (BANF family member 2)
- BCL2 (BCL2 apoptosis regulator)
- BEST3 (bestrophin 3)
- CACNA1C (calcium voltage-gated channel subunit alpha1 C)
- CACNA2D3 (calcium voltage-gated channel auxiliary subunit alpha2delta 3)
- CAMK1G (calcium/calmodulin dependent protein kinase IG)
- CDH12 (cadherin 12)
- CDH13 (cadherin 13)
- CDHR3 (cadherin related family member 3)
- CEACAM20 (CEA cell adhesion molecule 20)
- CEBPE (CCAAT enhancer binding protein epsilon)
- CEP164 (centrosomal protein 164)
- CLIP1 (CAP-Gly domain containing linker protein 1)
- CMIP (c-Maf inducing protein)
- CNTN3 (contactin 3)
- CNTN5 (contactin 5)
- CNTNAP5 (contactin associated protein family member 5)
- COL5A1 (collagen type V alpha 1 chain)
- CPT1A (carnitine palmitoyltransferase 1A)
- CRTAP (cartilage associated protein)
- CSMD1 (CUB and Sushi multiple domains 1)
- CX3CR1 (C-X3-C motif chemokine receptor 1)
- CXCL12 (C-X-C motif chemokine ligand 12)
- DEFB110 (defensin beta 110)
- DEGS2 (delta 4-desaturase, sphingolipid 2)
- DYNC1I1 (dynein cytoplasmic 1 intermediate chain 1)
- EDAR (ectodysplasin A receptor)
- EIF4E3 (eukaryotic translation initiation factor 4E family member 3)
- EVL (Enah/Vasp-like)
- EYS (EGF-like photoreceptor maintenance factor)
- FARSB (phenylalanyl-tRNA synthetase subunit beta)
- FFAR4 (free fatty acid receptor 4)
- FNDC3B (fibronectin type III domain containing 3B)
- GALNT16 (polypeptide N-acetylgalactosaminyltransferase 16)
- GKN1 (gastrokine 1)
- GNAO1 (G protein subunit alpha o1)
- GRIN2A (glutamate ionotropic receptor NMDA type subunit 2A)
- HIP1 (huntingtin interacting protein 1)
- KLF12 (KLF transcription factor 12)
- LDLRAD4 (low density lipoprotein receptor class A domain containing 4)
- MARCHF1 (membrane associated ring-CH-type finger 1)
- MDFIC (MyoD family inhibitor domain containing)
- MRPL35 (mitochondrial ribosomal protein L35)
- MSI2 (musashi RNA binding protein 2)
- MTHFD1L (methylenetetrahydrofolate dehydrogenase (NADP+ dependent) 1 like)
- NEDD9 (neural precursor cell expressed, developmentally down-regulated 9)
- NKAIN2 (sodium/potassium transporting ATPase interacting 2)
- NME1 (NME/NM23 nucleoside diphosphate kinase 1)
- NME1-NME2 (NME1-NME2 readthrough)
- NPAS3 (neuronal PAS domain protein 3)
- NTM (neurotrimin)
- NXPH1 (neurexophilin 1)
- OFCC1 (orofacial cleft 1 candidate 1 (pseudogene))
- OPCML (opioid binding protein/cell adhesion molecule like)
- OSBPL7 (oxysterol binding protein like 7)
- PAFAH1B1 (platelet activating factor acetylhydrolase 1b regulatory subunit 1)
- PDE1C (phosphodiesterase 1C)
- PHGDH (phosphoglycerate dehydrogenase)
- PLCB4 (phospholipase C beta 4)
- PLD1 (phospholipase D1)
- PLXDC2 (plexin domain containing 2)
- PON3 (paraoxonase 3)
- PRDM16 (PR/SET domain 16)
- PRKAG2 (protein kinase AMP-activated non-catalytic subunit gamma 2)
- PRKCA (protein kinase C alpha)
- PRLR (prolactin receptor)
- PTP4A2 (protein tyrosine phosphatase 4A2)
- PTPN13 (protein tyrosine phosphatase non-receptor type 13)
- PTPRD (protein tyrosine phosphatase receptor type D)
- RAD23B (RAD23 nucleotide excision repair protein B)
- SCAI (suppressor of cancer cell invasion)
- SDK1 (sidekick cell adhesion molecule 1)
- SEMA5A (semaphorin 5A)
- SGCZ (sarcoglycan zeta)
- SLC22A24 (solute carrier family 22 member 24)
- SLC26A9 (solute carrier family 26 member 9)
- SLC7A8 (solute carrier family 7 member 8)
- SPTLC2 (serine palmitoyltransferase long chain base subunit 2)
- ST8SIA5 (ST8 alpha-N-acetyl-neuraminide alpha-2,8-sialyltransferase 5)
- STRN4 (striatin 4)
- SUSD5 (sushi domain containing 5)
- SYNJ2 (synaptojanin 2)
- TACC2 (transforming acidic coiled-coil containing protein 2)
- TBC1D7 (TBC1 domain family member 7)
- TG (thyroglobulin)
- TMEM132D (transmembrane protein 132D)
- TNS4 (tensin 4)
- TRIM55 (tripartite motif containing 55)
- TUBGCP3 (tubulin gamma complex component 3)
- ULK4 (unc-51 like kinase 4)
- WWOX (WW domain containing oxidoreductase)
- XYLT2 (xylosyltransferase 2)
- ZNF385D (zinc finger protein 385D)
